microRNA set: CUGGCGC
Species: Mus musculus
Database: miEAA, miRBase Seed family mature

microRNAs (1):
- mmu-miR-6392-5p
